Gene list: 17234769-TableS3a
Species: Homo sapiens
Database: Harmonizome dataset GeneSigDB Published Gene Signatures
Study: PMID:17234769
Link: http://genesigdb.org/genesigdb/signaturedetail.jsp?signatureId=17234769-TableS3a
Set type: PubMedID
Association: gene-PubMedID associations by PubMedID of publication reporting gene signature
Measurement: association by data aggregation

Genes (38):
- ANGPT2 (angiopoietin 2)
- APOBEC3B (apolipoprotein B mRNA editing enzyme catalytic subunit 3B)
- AURKA (aurora kinase A)
- BARD1 (BRCA1 associated RING domain 1)
- BUB1B (BUB1 mitotic checkpoint serine/threonine kinase B)
- CCNB2 (cyclin B2)
- CCNE1 (cyclin E1)
- CDK1 (cyclin dependent kinase 1)
- CDKN3 (cyclin dependent kinase inhibitor 3)
- CSRP2 (cysteine and glycine rich protein 2)
- ELF4 (E74 like ETS transcription factor 4)
- ENC1 (ectodermal-neural cortex 1)
- FAP (fibroblast activation protein alpha)
- FBLN1 (fibulin 1)
- FGFR1 (fibroblast growth factor receptor 1)
- FOXM1 (forkhead box M1)
- GGH (gamma-glutamyl hydrolase)
- GINS1 (GINS complex subunit 1)
- H2AZ1 (H2A.Z variant histone 1)
- HMGB2 (high mobility group box 2)
- IGF1 (insulin like growth factor 1)
- INS-IGF2 (INS-IGF2 readthrough)
- KIF11 (kinesin family member 11)
- MAD2L1 (mitotic arrest deficient 2 like 1)
- NCAPD2 (non-SMC condensin I complex subunit D2)
- P4HA2 (prolyl 4-hydroxylase subunit alpha 2)
- PCLAF (PCNA clamp associated factor)
- RPS20P22 (ribosomal protein S20 pseudogene 22)
- SMC4 (structural maintenance of chromosomes 4)
- SPP1 (secreted phosphoprotein 1)
- TMEM106C (transmembrane protein 106C)
- TOMM34 (translocase of outer mitochondrial membrane 34)
- TOP2A (DNA topoisomerase II alpha)
- TPX2 (TPX2 microtubule nucleation factor)
- TWIST1 (twist family bHLH transcription factor 1)
- TYMS (thymidylate synthetase)
- UBE2C (ubiquitin conjugating enzyme E2 C)
- WEE1 (WEE1 G2 checkpoint kinase)
